# cation channel activity

Organism: Homo sapiens
Source: miEAA, miRPathDB GO Molecular function mature

microRNAs (3):
hsa-miR-3201, hsa-miR-4710, hsa-miR-4791
